Organism: Rattus norvegicus
Source: Gene Ontology annotations
Aspect: biological process
Evidence codes: IEA electronic annotation; ISO sequence orthology

Genes annotated directly (1):
- Prkn (parkin RBR E3 ubiquitin protein ligase): involved in, IEA; ISO

GO term: negative regulation of intralumenal vesicle formation
Any process that stops, prevents or reduces the frequency, rate or extent of intralumenal vesicle formation.
Identifier: GO:1905366
Synonyms: down regulation of endosome membrane budding; down regulation of intralumenal vesicle formation; down-regulation of endosome membrane budding; down-regulation of intralumenal vesicle formation; downregulation of endosome membrane budding; downregulation of intralumenal vesicle formation
Parent terms: is a negative regulation of transport; is a negative regulation of endosome organization; is a regulation of intralumenal vesicle formation
Regulates: negatively regulates intralumenal vesicle formation
